# Hand, Foot and Mouth Disease

Organism: Homo sapiens
Source: DisGeNET, all sources
Class: Disease or Syndrome

Score below 0.1, mostly text-mined (63):
- CA10 (carbonic anhydrase 10 (inactive))
- CXCL8 (C-X-C motif chemokine ligand 8)
- IL6 (interleukin 6)
- IL10 (interleukin 10)
- TNF (tumor necrosis factor)
- VDR (vitamin D receptor)
- AQP4 (aquaporin 4)
- SCARB2 (scavenger receptor class B member 2)
- IFNG (interferon gamma)
- IL18 (interleukin 18)
- OAS1 (2'-5'-oligoadenylate synthetase 1)
- CCL2 (C-C motif chemokine ligand 2)
- TLR3 (toll like receptor 3)
- IL22 (interleukin 22)
- ACTB (actin beta)
- ADRB1 (adrenoceptor beta 1)
- ATP1A3 (ATPase Na+/K+ transporting subunit alpha 3)
- CASP3 (caspase 3)
- CRP (C-reactive protein)
- FN1 (fibronectin 1)
- GDF1 (growth differentiation factor 1)
- GZMB (granzyme B)
- HMGB1 (high mobility group box 1)
- IFNA1 (interferon alpha 1)
- IFNA13 (interferon alpha 13)
- IFNAR1 (interferon alpha and beta receptor subunit 1)
- IFNAR2 (interferon alpha and beta receptor subunit 2)
- IL4 (interleukin 4)
- IL13 (interleukin 13)
- IL17A (interleukin 17A)
- INSRR (insulin receptor related receptor)
- MMP8 (matrix metallopeptidase 8)
- GNE (glucosamine (UDP-N-acetyl)-2-epimerase/N-acetylmannosamine kinase)
- NOTCH1 (notch receptor 1)
- NOTCH2 (notch receptor 2)
- PLXNA2 (plexin A2)
- PLAAT4 (phospholipase A and acyltransferase 4)
- REN (renin)
- S100B (S100 calcium binding protein B)
- CCL4 (C-C motif chemokine ligand 4)
- SELPLG (selectin P ligand)
- SLC6A1 (solute carrier family 6 member 1)
- TGFB1 (transforming growth factor beta 1)
- TLR4 (toll like receptor 4)
- VIP (vasoactive intestinal peptide)
- CCL4L2 (C-C motif chemokine ligand 4 like 2)
- CERS1 (ceramide synthase 1)
- ATG4B (autophagy related 4B cysteine peptidase)
- RIGI (RNA sensor RIG-I)
- IL37 (interleukin 37)
- DLL1 (delta like canonical Notch ligand 1)
- TLR7 (toll like receptor 7)
- TLR8 (toll like receptor 8)
- SCARA3 (scavenger receptor class A member 3)
- GDE1 (glycerophosphodiester phosphodiesterase 1)
- DLL4 (delta like canonical Notch ligand 4)
- ROBO3 (roundabout guidance receptor 3)
- IL17F (interleukin 17F)
- MIR155HG (MIR155 host gene)
- CCL4L1 (C-C motif chemokine ligand 4 like 1)
- MIR221 (microRNA 221)
- POTEF (POTE ankyrin domain family member F)
- PERCC1 (proline and glutamate rich with coiled coil 1)

UMLS: C0018572
